Pseudomonas protegens Pf-5: curated Gene Ontology annotations
Source: UniProt-GOA
Evidence codes: EXP inferred from experiment; IDA direct assay; IEP expression pattern; IMP mutant phenotype; IPI physical interaction; ISS sequence or structural similarity; TAS traceable author statement

L-tryptophan catabolic process (biological process, GO:0006569)
- kynB (Kynurenine formamidase): involved in, ISS

glycerol metabolic process (biological process, GO:0006071)
- glpK (Glycerol kinase): involved in, ISS

negative regulation of DNA-templated transcription (biological process, GO:0045892)
- phlF (HTH tetR-type domain-containing protein): involved in, IMP PMID:10671440
- psrA (HTH tetR-type domain-containing protein): involved in, IEP PMID:23209661

nonribosomal peptide biosynthetic process (biological process, GO:0019184)
- rzxB (Polyketide synthase/nonribosomal peptide synthetase hybrid RzxB): involved in, IDA PMID:17609750; involved in, IMP PMID:18344330
- ofaC (Carrier domain-containing protein): involved in, IDA PMID:17254952
- rzxA (Polyketide synthase/nonribosomal peptide synthetase hybrid RzxA): involved in, IDA PMID:17609750; involved in, TAS PMID:18344330
- ofaB (Carrier domain-containing protein): involved in, IDA PMID:17254952
- ofaA (Carrier domain-containing protein): involved in, IDA PMID:17254952

peptide transport (biological process, GO:0015833)
- pltL (Carrier domain-containing protein): involved in, IDA PMID:11880032

polyketide biosynthetic process (biological process, GO:0030639)
- rzxB: involved in, IDA PMID:17609750
- rzxD (Polyketide synthase RzxD): involved in, IDA PMID:17609750; involved in, TAS PMID:18344330
- rzxI (Methyltransferase type 11 domain-containing protein): involved in, IDA PMID:17609750; involved in, TAS PMID:18344330
- rzxC (Polyketide synthase RzxC): involved in, IDA PMID:17609750
- rzxE (Polyketide synthase RzxE): involved in, IDA PMID:17609750; involved in, TAS PMID:18344330
- rzxA: involved in, IDA PMID:17609750
- rzxF (Polyketide synthase RzxF): involved in, IDA PMID:17609750; involved in, TAS PMID:18344330
- phlD (Phloroglucinol synthase): involved in, IDA PMID:16931521

positive regulation of DNA-templated transcription (biological process, GO:0045893)
- np20 (Ferric uptake regulation protein): involved in, EXP PMID:22900619

regulation of DNA-templated transcription (biological process, GO:0006355)
- gacA (Response regulator GacA): involved in, IMP PMID:9852008

cytoplasm (cellular component, GO:0005737)
- sdhE (FAD assembly factor SdhE): located in, ISS

plasma membrane (cellular component, GO:0005886)
- PFL_2149 (Probable export ATP-binding/permease protein PFL_2149): located in, ISS
- pvdT (Pyoverdine export ATP-binding/permease protein PvdT): located in, ISS

protein-DNA complex (cellular component, GO:0032993)
- psrA: part of, IMP PMID:20048056; part of, IMP PMID:23209661

type III polyketide synthase complex (cellular component, GO:0034083)
- phlD: part of, IDA PMID:16931521

4-hydroxyproline epimerase activity (molecular function, GO:0047580)
- PFL_1412 (4-hydroxyproline 2-epimerase): enables, EXP PMID:24980702

DNA-binding transcription activator activity (molecular function, GO:0001216)
- psrA: enables, IMP PMID:20048056

DNA-binding transcription factor activity (molecular function, GO:0003700)
- gacA: enables, IMP PMID:9852008

DNA-binding transcription repressor activity (molecular function, GO:0001217)
- psrA: enables, IMP PMID:23209661

L-tryptophan 2,3-dioxygenase activity (molecular function, GO:0004833)
- kynA (Tryptophan 2,3-dioxygenase): enables, ISS

acyl-CoA dehydrogenase activity (molecular function, GO:0003995)
- pltE (L-prolyl-[peptidyl-carrier protein] dehydrogenase): enables, IDA PMID:11880032

acyltransferase activity (molecular function, GO:0016746)
- rzxG ([acyl-carrier-protein] S-malonyltransferase): enables, IDA PMID:17609750; enables, TAS PMID:18344330

alkylhalidase activity (molecular function, GO:0047651)
- pltA (1H-pyrrole-2-carbonyl-[peptidyl-carrier protein] chlorinase): enables, IDA PMID:16162666

arylformamidase activity (molecular function, GO:0004061)
- kynB: enables, ISS

glycerol kinase activity (molecular function, GO:0004370)
- glpK: enables, ISS

heme binding (molecular function, GO:0020037)
- kynA: enables, ISS

hydrolase activity (molecular function, GO:0016787)
- phlG (2,4-diacetylphloroglucinol hydrolase): enables, IDA PMID:16391073

monooxygenase activity (molecular function, GO:0004497)
- rzxH (Cytochrome P450 monooxygenase): enables, IDA PMID:17609750; enables, TAS PMID:18344330

protein binding (molecular function, GO:0005515)
- PFL_3609 (Flavin reductase like domain-containing protein): enables, IPI with UniProtKB:Q4KAM4 PMID:17921302
- prnD (Rieske domain-containing protein): enables, IPI with UniProtKB:Q4KAM2 PMID:17921302

protein homodimerization activity (molecular function, GO:0042803)
- hemF (Oxygen-dependent coproporphyrinogen-III oxidase): enables, ISS

transaldolase activity (molecular function, GO:0004801)
- tal (Transaldolase): enables, ISS

transcription cis-regulatory region binding (molecular function, GO:0000976)
- psrA: enables, IMP PMID:20048056; enables, IMP PMID:23209661
